Choroid Plexus Papilloma
Homo sapiens, DisGeNET, all sources

UMLS: C0205770
Class: Neoplastic Process

Score 0.3 or more (1):
TP53

Score 0.1 to 0.3 (1):
- MKRN3 (makorin ring finger protein 3)

Score below 0.1, mostly text-mined (62):
KISS1R, KISS1, AMH, DLK1, LEP, ESR1, MYC, NUCB2, SDS, CPP, LIN28B, APC, BGLAP, CASP8, CAT, CDKN2A, CRP, CTNNB1, CYP19A1, DLX5, S1PR3, ERBB3, FOXJ1, FSHB, IGF1,
IGF1R, IGF2, IGF2R, IGFBP3, IL6, LEPR, LHCGR, LTF, OPRM1, P2RX3, POMC, POU1F1, RPS27A, SHBG, SMARCB1, SOD1, SOX2, STC1, TTR, TWIST1, VIP, TNFSF10, PCGF3, RASSF1, MCF2L2,
ZNF629, NIN, KCNK9, ZNF44, SHC3, RETN, NPVF, ZNF436, ZNF501, PROKR2, ZNF569, ZNF763
